mitochondrial electron transport, succinate to ubiquinone
Dictyostelium discoideum, Gene Ontology annotations

The transfer of electrons from succinate to ubiquinone that occurs during oxidative phosphorylation, mediated by the multisubunit enzyme known as complex II.

Identifier: GO:0006121
Synonyms: mitochondrial electron transport, succinate to coenzyme Q; oxidative phosphorylation, succinate to ubiquinone
Parent terms: is a aerobic electron transport chain; part of mitochondrial ATP synthesis coupled electron transport
Aspect: biological process
Evidence codes: IBA biological aspect of ancestor; IEA electronic annotation; ISS sequence or structural similarity

Genes annotated directly (4):
- DDB_G0293946 (DUF339 family protein): involved in, IBA; IEA
- sdhA (complex II, flavoprotein subunit): acts upstream of or within, ISS | involved in, IBA
- sdhC (complex II, cytochrome b560 subunit): involved in, IBA
- sdhD (complex II, cytochrome b small subunit): involved in, IBA
